Transcription factor: Ahr (aryl-hydrocarbon receptor)
Species: Mus musculus
Database: TFLink, small- and large-scale evidence

Targets (2332):
1110004F10Rik, 1810024B03Rik, 2610008E11Rik, 2610021A01Rik, 2700049A03Rik, 2810408A11Rik, 4833439L19Rik, 4930447C04Rik, 4930524J08Rik, 4930535I16Rik, 4933406P04Rik, 6820408C15Rik, 9430015G10Rik, A630076J17Rik, A730061H03Rik, AA474408, Aacs, Aars1, Aarsd1, Aasdh, Aatf, Abca6, Abcb4, Abcb8, Abcc2,
Abcc4, Abcc6, Abcg5, Abcg8, Abhd10, Abhd11, Abhd14a, Abhd14b, Abhd15, Abhd16a, Abhd17b, Abhd2, Abhd8, Ablim1, Acaa1a, Acad10, Acadm, Acadsb, Acap3, Acat1, Acly, Acot12, Acot7, Acot8, Acox2,
Acp5, Acsl1, Actb, Actl6a, Actn1, Actr3, Acyp1, Adam9, Adamts10, Adarb1, Adck1, Adck5, Adcy10, Adcy3, Adgrl2, Adh5, Adh7, Adipor2, Adk, Adprh, Adprs, Adtrp, Afdn, Aff1, Agap1,
Agbl4, Agbl5, Agfg2, Agmo, Agpat1, Agpat3, Agpat5, Agtpbp1, Ahcyl1, Ahcyl2, Ahi1, Ahrr, Aifm1, Ak2, Ak6, Akap1, Akap13, Akap7, Akap8l, Akr1c14, Akr7a5, Akt1, Akt2, Albfm1, Alcam,
Aldh16a1, Aldh18a1, Aldh1a7, Aldh3a2, Aldh4a1, Aldh6a1, Aldh7a1, Aldh9a1, Alg13, Alg5, Alkbh5, Alkbh6, Amd1, Amdhd1, Ampd2, Amz2, Anapc16, Anapc5, Angptl1, Angptl3, Angptl8, Ankhd1, Ankrd12, Ankrd13a, Ankrd16,
Ankrd24, Ankrd34a, Ankrd37, Ankrd54, Ankrd55, Ankzf1, Anp32a, Anp32e, Antxr2, Anxa11, Aox3, Ap1ar, Ap1g1, Ap2a2, Ap2s1, Ap3m2, Ap3s1, Ap4m1, Ap5b1, Ap5s1, Apaf1, Apbb1ip, Apbb2, Apbb3, Aplf,
Apoc2, Apoc4, Apold1, Apoo, Aprt, Arfgap2, Arglu1, Arhgap23, Arhgef10l, Arhgef12, Arid1a, Arid2, Arid4a, Arih2, Arl3, Arl6ip6, Armc1, Armc9, Arpc2, Arrdc3, Arrdc4, Arsa, Arsg, Arsk, Asap1,
Ascc1, Asgr1, Asl, Asph, Aspscr1, Atad1, Ate1, Atf3, Atf6, Atf6b, Atf7, Atf7ip, Atg12, Atg7, Atg9a, Atg9b, Atl1, Atl3, Atosb, Atp10d, Atp13a1, Atp1a1, Atp23, Atp5f1b, Atp5f1c,
Atp5f1d, Atp5mk, Atp6ap1, Atp6v0d1, Atp6v1d, Atp8b1, Atp9a, Atpaf2, Atr, Atxn2, Atxn7, Atxn7l1, AU040320, Auh, Aurkaip1, Auts2, Avpi1, Axin2, B2m, B3galnt2, B4galt3, B4gat1, B930094E09Rik, Babam2, Bad,
Bag3, Bag6, Bahcc1, Bap1, Batf2, Baz1b, Baz2a, Baz2b, Bbc3, Bbs5, BC029722, BC049762, Bcar3, Bcas2, Bcas3, Bcl10, Bcl2l1, Bcl2l11, Bcl7c, Bcl9, Bclaf1, Bend6, Bhlhe40, Bhlhe41, Birc3,
Birc6, Bivm, Blm, Bloc1s3, Bltp3a, Blzf1, Bmal1, Bmf, Bnip3, Bod1, Brap, Brat1, Brd1, Brip1, Brpf3, Brwd1, Bsg, Bspry, Btc, Btf3, Btg2, Btrc, Bub3, Bzw1, C1qbp,
C2, C2cd2l, C2cd3, C4b, C6, C8b, Ca2, Ca5a, Cabin1, Cadm1, Calm1, Calm2, Calm3, Calr, Camk2d, Camkmt, Caml, Camta1, Canx, Capn15, Caprin2, Carf, Carinh, Carm1, Cask,
Casz1, Catsper2, Cavin2, Cbarp, Cbfa2t3, Cbr1, Cbr3, Cbs, Ccdc107, Ccdc141, Ccdc146, Ccdc162, Ccdc186, Ccdc30, Ccdc38, Ccdc47, Ccdc50, Ccdc66, Ccdc92, Ccl4, Ccl6, Ccnb1, Ccng2, Ccni, Ccnk,
Ccnl1, Ccnl2, Ccno, Ccny, Ccr10, Ccrl2, Ccser2, Cct3, Cct7, Cd320, Cd33, Cd40, Cd47, Cd55, Cd74, Cdc123, Cdc14b, Cdc25a, Cdc25c, Cdc5l, Cdca2, Cdca3, Cdh2, Cdip1, Cdk12,
Cdk16, Cdk5, Cdk5rap2, Cdkl3, Cdkn1a, Cdkn1b, Cdnf, Cdr2, Cdyl2, Cenatac, Cenpf, Cenpk, Cenpn, Cenpq, Cep112, Cep170, Cep19, Cep20, Cep295, Cep350, Cep41, Cep57, Cep68, Cep85, Cep89,
Cep95, Cers2, Cfap126, Cfap410, Cfap54, Cfb, Cfhr2, Cfi, Cfp, Cgn, Chac1, Champ1, Chchd1, Chchd7, Chd1, Chd1l, Chd6, Chek2, Cherp, Chka, Chn1, Chsy1, Chuk, Ciao2b, Ciapin1,
Ciart, Cic, Cipc, Cisd2, Clba1, Clcn2, Cldn12, Cldn14, Clec4a1, Clec4b1, Clec4e, Clint1, Clk2, Clk4, Cln5, Cln8, Clns1a, Clp1, Clptm1l, Clpx, Clstn3, Clta, Cltc, Clybl, Cmbl,
Cmc2, Cmip, Cmss1, Cnn3, Cnnm3, Cnot1, Cnot12, Cnot3, Cnot9, Cnppd1, Cnpy4, Cnst, Cntnap1, Coa4, Coasy, Cobll1, Cog8, Coil, Col15a1, Commd6, Cops7b, Copz1, Coq10b, Coq8a, Coq9,
Coro6, Cotl1, Cox15, Cox17, Cox20, Coxfa4, Cpeb2, Cpeb3, Cped1, Cpox, Cpsf2, Cpsf7, Cramp1, Crbn, Crcp, Creb3, Crebrf, Creg1, Crtc2, Crybg2, Cryzl1, Cs, Csde1, Csf1r, Csf2rb,
Csnk1a1, Csnk1g1, Cth, Ctnna3, Ctnnd1, Ctps1, Cul1, Cul9, Cuta, Cutc, Cwc27, Cxcl11, Cxcl2, Cxcl9, Cyb5a, Cyb5r1, Cyb5rl, Cycs, Cyfip2, Cyp17a1, Cyp19a1, Cyp1a1, Cyp1a2, Cyp1b1, Cyp20a1,
Cyp2a22, Cyp2c68, Cyp2u1, Cyp46a1, Cyp4a10, Cyp51, Cyren, Cyth1, Cytip, D130043K22Rik, Dab2, Dagla, Dapk1, Dapk2, Dazap1, Dbp, Dcaf11, Dcaf13, Dcaf15, Dcaf17, Dcaf4, Dcaf7, Dcaf8, Dcakd, Dclre1a,
Dclre1b, Dcph1, Dctn1, Dctn6, Ddhd2, Ddit4, Ddx10, Ddx17, Ddx18, Ddx19a, Ddx23, Ddx24, Ddx39a, Ddx41, Ddx42, Ddx50, Ddx54, Ddx56, Dennd1b, Dennd4b, Dennd6b, Depp1, Deptor, Desi1, Dglucy,
Dguok, Dhcr24, Dhrs1, Dhrs11, Dhrs13, Dhrs3, Dhrs7, Dhx16, Dicer1, Dido1, Dlat, Dmgdh, Dmxl2, Dna2, Dnaaf10, Dnaaf5, Dnaja3, Dnajb12, Dnajb4, Dnajc17, Dnajc2, Dnajc5, Dnase2a, Dnm2, Dnmt3a,
Dock5, Dock8, Dolpp1, Dop1a, Dot1l, Dpep2, Dpf2, Dph6, Dpm1, Dpp4, Dpy19l3, Dpysl2, Dram2, Drc10, Drc3, Drc8, Dsc2, Dstn, Dtnb, Dtx4, Dus2, Dusp1, Dusp12, Dusp3, Dusp4,
Dusp6, Dut, Dym, Dyrk1a, E130208F15Rik, E2f2, Ebpl, Ece1, Ech1, Eci2, Ecpas, Ecsit, Ect2, Eed, Eef1a1, Eef1d, Eef2, Eefsec, Efna1, Ehd1, Ehhadh, Ehmt1, Eid1, Eif1b, Eif2ak3,
Eif2b4, Eif2s1, Eif3b, Eif3d, Eif3i, Eif3j1, Eif3m, Eif4a1, Eif4a2, Eif4e, Eif4g1, Eif4g2, Eif4h, Eif5a, Elf2, Elf3, Elmo1, Elmod2, Eloa, Elovl6, Elp4, Elp6, Eno1, Epb41l4b, Ephx2,
Epo, Eprs1, Erbb3, Ercc6l, Ercc8, Ergic1, Errfi1, Esrp2, Esrra, Esrrg, Etfa, Etv5, Evi5l, Ewsr1, Exo1, Exosc1, Exosc8, Ext1, Eya3, F10, F11, Faah, Faap24, Fabp12, Fadd,
Fads6, Fahd1, Fahd2a, Fam169b, Fam185a, Fam204a, Fam216a, Fam3c, Fam43a, Fam47e, Fam53b, Fam53c, Fam72a, Fam76b, Fam90a1b, Fancc, Farp2, Fas, Fastkd3, Fbh1, Fbxl4, Fbxl5, Fbxo31, Fbxo33, Fbxo36,
Fbxo6, Fbxw9, Fcf1, Fcgr3, Fchsd1, Fcna, Fcor, Fdft1, Fdx1, Fdxr, Fem1c, Fermt2, Ferry3, Fgd2, Fgf1, Fgf9, Fgfr3, Fggy, Fhad1, Fhip1b, Fhit, Fip1l1, Fis1, Fiz1, Fkbp11,
Fkbp14, Fkbp5, Fkbp8, Flad1, Flcn, Flot1, Flvcr1, Fmc1, Fndc3a, Fnip2, Focad, Fos, Foxa2, Foxi3, Foxo3, Foxp1, Foxq1, Fpgs, Fpgt, Frat1, Frat2, Frmd4b, Frs3, Fryl, Fst,
Fth1, Ftl1, Fubp1, Fuca1, Furin, Fus, Fxyd1, Fyco1, Fyttd1, G3bp1, G3bp2, G6pc1, Gaa, Gabarap, Gadd45b, Gadd45gip1, Gak, Galm, Galnt10, Galr3, Galt, Ganc, Gapdh, Gar1, Gas2,
Gas2l3, Gata4, Gbf1, Gbp5, Gca, Gcat, Gcc1, Gckr, Gclc, Gdi2, Gdpd1, Gemin5, Gen1, Get3, Gfer, Ghitm, Ghr, Gid4, Gipc1, Gk, Glipr1, Glrx3, Glrx5, Gls2, Glyr1,
Gm10190, Gm10300, Gm10715, Gm10719, Gm10778, Gm10941, Gm12258, Gm16253, Gm20390, Gm20458, Gm20547, Gm20695, Gm21981, Gm26620, Gm28047, Gm29427, Gm5089, Gm5464, Gm7008, Gmeb2, Gmfb, Gmfg, Gmnn, Gmpr, Gna13,
Gnai3, Gnb1, Gnb2, Gne, Gnl1, Gnmt, Gnpnat1, Golga2, Golph3l, Golt1b, Gorab, Got1, Got2, Gpbp1, Gpc4, Gpn2, Gpn3, Gpr108, Gpr137, Gpr137c, Gpr146, Gpr19, Gprc5c, Gps1, Gpx1,
Grcc10, Grk5, Grsf1, Gsap, Gsk3b, Gspt1, Gsta1, Gsta2, Gsta4, Gstm1, Gtf2e2, Gtf2f1, Gtf2i, Gtf3c4, Gtf3c6, Gtpbp1, Gtpbp6, Gucd1, Gys1, Gys2, H13, H2ac11, H2ac12, H2ac13, H2ac18,
H2ac20, H2ac22, H2ac23, H2ac25, H2ac4, H2ac6, H2ac7, H2ac8, H2ax, H2az2, H2bc12, H2bc14, H2bc18, H2bc21, H2bc22, H2bc3, H2bc4, H2bc7, H3-3a, H3c1, H4c1, H6pd, Haao, Hacd3, Hacl1,
Hadha, Hadhb, Hagh, Hal, Hapln4, Hat1, Haus4, Haus6, Hbp1, Hbs1l, Hcar2, Hcfc1r1, Hcst, Hdac1, Hdac4, Hdac6, Hdac7, Hdgfl2, Hdlbp, Hectd2, Hepacam2, Herc2, Herpud1, Hes1, Hexb,
Hexim1, Hgfac, Hibch, Higd2a, Hikeshi, Hilpda, Hint1, Hip1, Hipk2, Hipk3, Hist1h2ap, Hivep1, Hjurp, Hjv, Hlf, Hltf, Hmg20b, Hmgb1, Hmgcr, Hmgcs1, Hmgxb3, Hmmr, Hnf1a, Hnf1b, Hnrnpa0,
Hnrnpa2b1, Hnrnpab, Hnrnpc, Hnrnpd, Hnrnpl, Hnrnpll, Hnrnpr, Hnrnpu, Hnrnpul1, Hoga1, Homer1, Hoxa2, Hpgd, Hpn, Hs6st1, Hscb, Hsd17b11, Hsd17b13, Hsd17b2, Hsf4, Hsp90b1, Hspa2, Hspa5, Hspa8, Hspa9,
Hspbap1, Hsph1, Hus1, Hyal2, Hycc1, Hycc2, Hykk, Iars1, Iba57, Ibtk, Icam2, Id3, Ids, Ier5, Iffo2, Ifih1, Ift140, Ift20, Ift25, Ift38, Ift70a1, Igfbp1, Igfbp4, Ik, Ikzf5,
Il11ra1, Il17a, Il6, Ildr2, Ilf2, Ilf3, Ilrun, Immp1l, Immt, Impa2, Impact, Impdh2, Incenp, Ing1, Ing2, Ing3, Ino80, Inpp1, Inpp5d, Insig1, Insig2, Ints5, Ints6, Ip6k1, Ip6k2,
Ipo5, Ipo8, Iqcc, Iqcg, Irf2bp1, Irf2bp2, Irgq, Irs3, Iscu, Ism2, Isoc2b, Ist1, Itfg1, Itfg2, Itga6, Itgb3bp, Itgb5, Itpr2, Itsn1, Ivd, Ivns1abp, Iyd, Jade2, Jarid2, Jkamp,
Jmjd6, Jpt1, Jpt2, Jun, Junb, Kank2, Kansl2, Kat6a, Kat6b, Kat8, Katnal2, Katnb1, Kbtbd2, Kcnab2, Kctd10, Kctd11, Kctd13, Kctd9, Kdg4, Kdm1a, Kdm2b, Kdm3a, Kdm4a, Kdm4b, Kdm5a,
Kdm6a, Kdsr, Khk, Khsrp, Kiaa0100, Kif11, Kif15, Kif1b, Kif21a, Kif24, Kin, Klb, Klf10, Klf13, Klf15, Klf3, Klf7, Klf9, Klhdc10, Klhdc4, Klhdc8a, Klhl17, Klhl25, Klhl9, Kmt2d,
Kmt5a, Kmt5b, Kmt5c, Kng1, Kng2, Knl1, Kpna1, Kpna6, Kpnb1, Kras, Krit1, Krt80, Kxd1, Kyat3, L3hypdh, Lair1, Lama3, Lamc1, Lamtor4, Larp1, Larp4, Las1l, Lats2, Lbhd1, Lbr,
Ldb1, Ldha, Ldlr, Leng8, Leo1, Letm2, Letmd1, Lgr4, Lhb, Lhx1, Lhx3, Lhx8, Lias, Limk2, Llgl1, Lmbrd1, Lmln, Lmna, Lmo7, Lnpep, Lnx2, Lonp1, Lpcat3, Lpin1, Lpp,
Lrba, Lrch4, Lrp2bp, Lrpprc, Lrrc1, Lrrc40, Lrrc41, Lrrc42, Lrrc58, Lrrc61, Lrrc8d, Lrriq3, Lsg1, Lsm6, Lsm8, Lta4h, Ltbr, Lyrm7, Lyset, M6pr, Macir, Maco1, Macrod1, Maf, Maf1,
Mafb, Maff, Maip1, Mak16, Man1a2, Manf, Map2k1, Map2k3, Map2k4, Map2k7, Map3k8, Map4k5, Map7d1, Map9, Mapk6, Marchf3, Marchf6, Mars1, Maskbp3, Mat2b, Mau2, Max, Mbd6, Mcc, Mcfd2,
Mcm3ap, Mcm7, Mdm2, Med19, Med21, Med24, Med26, Med29, Med8, Meig1, Meis1, Meis2, Memo1, Mertk, Mettl16, Mettl21a, Mettl23, Mettl26, Mettl27, Mettl8, Mfn2, Mfsd1, Mga, Mgat1, Mgll,
Mgst1, Mia2, Mical2, Micos10, Mideas, Mier2, Miga2, Mims1, Mindy1, Mipol1, Mkrn1, Mlec, Mlkl, Mllt10, Mlst8, Mlxipl, Mlycd, Mmaa, Mmab, Mmd, Mmp12, Mn1, Mnt, Mocos, Mocs2,
Mocs3, Mon1b, Morf4l1, Morf4l2, Mpdu1, Mplkip, Mpst, Mpzl2, Mrap, Mre11a, Mrpl11, Mrpl13, Mrpl14, Mrpl18, Mrpl2, Mrpl20, Mrpl32, Mrpl34, Mrpl37, Mrpl43, Mrpl48, Mrps28, Mrps7, Mrtfb, Msl2,
Mslnl, Mt1, Mtarc2, Mtbp, Mtch1, Mtfmt, Mtfr2, Mtg1, Mthfd1, Mtrr, Mtss1, Mvk, Mxd4, Myc, Mycbp2, Myh14, Myh9, Myo10, Myo19, Myo1b, Myo1c, Myo7a, Myorg, N4bp2, Naa16,
Naa30, Naa60, Nab2, Nabp1, Nadk, Nadk2, Nags, Nampt, Narf, Ncald, Ncdn, Ncf4, Ncoa2, Ncoa6, Ndc1, Ndc80, Nde1, Ndel1, Ndrg1, Ndufa2, Ndufaf2, Ndufaf8, Ndufb3, Ndufb9, Ndufc2,
Ndufs7, Ndufv3, Necab1, Nek7, Nek8, Nek9, Nemp1, Net1, Neurl3, Neurl4, Nf2, Nfatc2ip, Nfe2l1, Nfe2l2, Nfia, Nfil3, Nfix, Nfkb2, Nfkbib, Nfkbid, Nfkbiz, Nfxl1, Nfyc, Ngdn, Nhlrc3,
Nip7, Nkapd1, Nkiras1, Nktr, Nkx2-5, Nlgn2, Nlk, Nlrp3, Nme1, Nme7, Noct, Nol6, Nono, Nop10, Nop16, Nop56, Nop9, Noxo1, Npas2, Nphp4, Nqo1, Nqo2, Nr0b2, Nr1d1, Nr2c1,
Nr6a1, Nradd, Nrbf2, Nrep, Nrf1, Nrg4, Nrn1, Nrros, Nsf, Nsun2, Nsun3, Nsun4, Nt5e, Nt5m, Nuak2, Nubp2, Nucb2, Nudcd2, Nudt18, Nudt2, Nudt21, Nudt3, Nudt5, Nudt9, Nuf2,
Numb, Numbl, Nup155, Oasl1, Ogfod1, Ogt, Oit3, Ola1, Onecut2, Opa3, Oplah, Orai1, Orai3, Osbp, Osbpl1a, Oser1, Ostc, Otud4, Otud7b, Otx1, Ovol1, Oxa1l, Oxct1, Oxsm, P2rx7,
P2ry2, P4hb, Pabpc4, Paf1, Pafah2, Pagr1b, Paip2b, Pan2, Pank3, Pard6a, Park7, Parp3, Parp6, Pars2, Parvb, Pax5, Paxip1, Pbld1, Pbld2, Pcbp1, Pcca, Pcdh1, Pcgf2, Pcif1, Pck1,
Pcyox1, Pcyt2, Pdcd11, Pdcl3, Pde4d, Pde7a, Pde7b, Pdhb, Pdia3, Pdk1, Pdk4, Pds5a, Pds5b, Pdss1, Pdzd11, Peak1, Pebp1, Pelo, Pemt, Per1, Perp, Pes1, Pex10, Pex11g, Pex13,
Pfkfb2, Pfkfb3, Pgam1, Pgap1, Pgap2, Pgm1, Pgpep1, Pgrmc2, Phax, Phb1, Phc2, Phf14, Phf7, Phip, Phkb, Phospho1, Phtf2, Pias1, Pigq, Pih1d2, Pik3ap1, Pik3r1, Pik3r3, Pim3, Pip4p1,
Pitpnb, Pitpnc1, Pkdcc, Pkib, Pkmyt1, Pla2g4a, Pla2g6, Plag1, Plcb1, Plcg1, Plcxd1, Plcxd2, Plec, Plekha4, Plekha8, Plekhm3, Plgrkt, Plod3, Plxnd1, Pmm1, Pmp22, Pms2, Pmvk, Pno1, Pnpla8,
Pnrc1, Pnrc2, Poc5, Podxl, Pof1b, Pofut2, Pogk, Poglut2, Pold4, Poldip3, Pole4, Polg, Polr1a, Polr1d, Polr1g, Polr2h, Polr2k, Polr2l, Por, Ppa1, Ppan, Ppara, Ppard, Ppargc1b, Ppm1b,
Ppm1l, Ppme1, Ppox, Ppp1cc, Ppp1r12b, Ppp1r13l, Ppp1r15a, Ppp1r15b, Ppp1r3b, Ppp1r3c, Ppp1r8, Ppp2r2d, Ppp2r3c, Ppp2r5a, Ppp2r5e, Ppp3r1, Ppp4r3a, Ppp6r3, Pprc1, Ppwd1, Pradc1, Prcc, Prdm10, Prdm4, Prdx3,
Preb, Prep, Prepl, Prickle4, Prkaca, Prkacb, Prkce, Prkci, Prkd2, Prlr, Prmt5, Proc, Prorp, Proser1, Proser2, Prpf38b, Prpf40a, Prps1l3, Prr14l, Prr3, Prrc1, Prrg2, Prrt4, Prune1, Psd4,
Psma2, Psmb2, Psmb3, Psmc2, Psmd5, Psme4, Psph, Ptbp1, Ptcd3, Ptch1, Ptges, Ptges3, Ptgfr, Ptgr3, Ptgs2, Ptpa, Ptpn1, Ptpn4, Ptprs, Ptrhd1, Pura, Pus10, Pusl1, Pxdc1, Pyroxd2,
Pzp2, Qdpr, Qrich1, Qsox1, R3hdm1, Rab10, Rab11a, Rab11fip4, Rab13, Rab14, Rab21, Rab32, Rab3gap2, Rab40c, Rab43, Rab4b, Rab5a, Rab5b, Rab6a, Rabgap1l, Rabggtb, Rad17, Rad51ap1, Rad51d, Rad54b,
Rae1, Rai2, Ralbp1, Ran, Rap1a, Rarb, Rasgrp4, Rassf1, Rb1, Rbbp4, Rbbp5, Rbbp6, Rbks, Rbm15, Rbm18, Rbm27, Rbm39, Rbm4b, Rbms1, Rbp4, Rbpj, Rbpms, Rbx1, Rcc2, Rcor1,
Rdh14, Recql, Rell2, Relt, Retreg1, Retreg2, Rev1, Rfc1, Rfng, Rfx1, Rfx7, Rgs2, Rhbdd3, Rhobtb1, Rhpn1, Ric8a, Rictor, Rif1, Riok2, Riox2, Ripk4, Rita1, Rmnd1, Rmnd5a, Rnd1,
Rnd3, Rnf11, Rnf113a2, Rnf126, Rnf145, Rnf181, Rnf187, Rnf217, Rnf26, Rnf38, Rnf39, Rnf43, Rnf44, Rnft1, Rnmt, Rnpep, Ropn1l, Rpa1, Rpl15, Rpl19, Rpl22, Rpl22l1, Rpl26, Rpl27a, Rpl28,
Rpl3, Rpl35a, Rpl4, Rpl41, Rpl5, Rpl9, Rplp0, Rpn2, Rpp38, Rps23rg1, Rps26, Rps27, Rps5, Rps9, Rragc, Rrbp1, Rrm2b, Rrp9, Rsad1, Rsbn1, Rsrp1, Rtn4, Rtn4rl1, Rtraf, Rubcn,
Ruvbl2, Rwdd3, Rxrg, Rybp, S100a1, S100a10, S100pbp, Sacm1l, Sae1, Safb, Safb2, Samd1, Samm50, Sar1a, Sardh, Sart3, Sash1, Sass6, Sat1, Sav1, Scaf1, Scaf11, Scaf4, Scaf8, Scly,
Scp2, Scpep1, Scyl2, Sdad1, Sdc4, Sde2, Sdhaf2, Sec11a, Sec14l4, Sec16a, Sec24a, Sec24c, Sec24d, Sec63, Selenbp1, Selenbp2, Selenoi, Sema4c, Sema4d, Sema6a, Senp5, Sephs2, Sepsecs, Septin11, Septin2,
Septin9, Serpina6, Serpinb2, Serpinc1, Serpine1, Sertad1, Sertad2, Setd3, Setmar, Sf3a2, Sf3b1, Sfi1, Sfpq, Sfxn2, Sgk1, Sgms1, Sh3bp4, Sh3d19, Sh3glb1, Sharpin, Shox2, Sigmar1, Sim1, Sinhcaf, Sipa1l1,
Sirt2, Sirt4, Skic3, Skic8, Skil, Skp1, Slbp, Slc16a1, Slc16a11, Slc16a12, Slc16a6, Slc17a5, Slc19a1, Slc1a4, Slc1a5, Slc20a1, Slc22a1, Slc22a26, Slc22a4, Slc22a5, Slc25a10, Slc25a13, Slc25a19, Slc25a22, Slc25a25,
Slc25a26, Slc25a32, Slc25a42, Slc25a44, Slc25a45, Slc25a47, Slc26a6, Slc29a1, Slc2a6, Slc2a9, Slc30a1, Slc30a3, Slc33a1, Slc35a4, Slc35b1, Slc35b3, Slc35d1, Slc35d2, Slc35e2, Slc36a4, Slc37a1, Slc38a2, Slc38a3, Slc39a10, Slc39a3,
Slc3a1, Slc44a1, Slc46a3, Slc49a4, Slc4a2, Slc5a6, Slc66a1, Slc66a2, Slc68a2, Slc6a12, Slc6a6, Slc7a11, Slco2a1, Slfn2, Slpi, Smad3, Smad5, Smarca4, Smarcad1, Smarcc2, Smarcd3, Smc3, Smdt1, Smim10l1, Smim19,
Smim8, Smoc2, Smu1, Smurf1, Smyd4, Snai1, Snai2, Snai3, Snap23, Snrnp200, Snrnp25, Snrpa, Snrpd3, Snrpf, Sntg2, Snx14, Snx16, Snx17, Snx27, Snx32, Socs1, Socs2, Socs5, Sod1, Sorbs3,
Sp1, Sp2, Sp3, Spata13, Spdya, Spop, Spred1, Spryd3, Spryd4, Spsb1, Spsb3, Sptlc2, Spty2d1, Sqor, Sra1, Srcap, Srd5a1, Srek1ip1, Srgap2, Srgn, Srrm2, Srrm4, Srsf1, Srsf10, Ss18l2,
Ssbp1, Ssbp2, Ssr1, St6gal1, St8sia1, St8sia3, Stam, Stard3nl, Stard4, Stard7, Stat6, Stau1, Steap3, Stip1, Stmn1, Stom, Strbp, Strn3, Stt3a, Stx4a, Sub1, Sugct, Sult5a1, Sumo3, Sun3,
Susd6, Swi5, Swsap1, Syne3, Sys1, Syvn1, Szrd1, Szt2, Tada1, Taf1d, Taf5, Taf6, Taf9, Tal1, Taok1, Tapt1, Tatdn1, Tatdn2, Tbc1d13, Tbc1d14, Tbc1d16, Tbca, Tbcd, Tbrg4, Tceanc2,
Tcerg1, Tcf4, Tcf7l2, Tcp1, Tcp11l2, Tdrd3, Tdrkh, Tecr, Tent4a, Tent5a, Tepsin, Terf2, Tert, Tfb1m, Tfb2m, Tfcp2, Tfdp2, Tfec, Tfrc, Tgfb2, Tgfbr1, Tgif1, Tha1, Thap12, Thap7,
Them7, Thoc1, Thoc6, Thoc7, Thrap3, Thsd1, Tia1, Ticrr, Tigd5, Timm13, Timm44, Timm50, Timm9, Tiparp, Tkfc, Tlcd2, Tlcd3a, Tlcd4, Tle1, Tle4, Tln1, Tlx2, Tm7sf2, Tmbim6, Tmcc1,
Tmcc2, Tmcc3, Tmco6, Tmem106b, Tmem125, Tmem131, Tmem135, Tmem147, Tmem167b, Tmem171, Tmem175, Tmem185b, Tmem218, Tmem234, Tmem25, Tmem256, Tmem259, Tmem39b, Tmem42, Tmem59, Tmem60, Tmem62, Tmem65, Tmem86b, Tmem89,
Tmem94, Tmem97, Tmpo, Tmtc2, Tmx2, Tnfaip1, Tnfaip2, Tnfaip3, Tnfaip8, Tnfaip8l3, Tnpo1, Tnrc18, Tnrc6b, Tob1, Tob2, Tom1l2, Tomm40, Tomm6, Tomm70a, Top1, Top1mt, Top2a, Top2b, Tor1b, Tp63,
Tpcn1, Tpgs1, Tpst2, Tpx2, Traf2, Traf3, Traf3ip3, Tram2, Trap1, Trappc10, Trappc6a, Trf, Trib1, Trib3, Trim13, Trim17, Trim2, Triobp, Trip12, Trip4, Trir, Trmt13, Trmt61a, Trmt9b, Trp53inp2,
Trpm8, Tsacc, Tsc1, Tsen2, Tsga10, Tshz2, Tsku, Tsn, Tspan33, Tspan4, Tst, Ttc14, Ttc39a, Ttc41, Ttc9c, Tti2, Ttk, Ttpa, Tubb4b, Tubb6, Tubgcp2, Tut1, Tvp23b, Twnk, Txndc16,
Txnl1, Txnl4a, Tyw5, Tzmp1, Ubald1, Ubald2, Ubap2, Ubb, Ubc, Ube2b, Ube2c, Ube2d2a, Ube2e2, Ube2i, Ube2j1, Ube2m, Ube2q1, Ube2q2, Ube2ql1, Ube2v2, Ube3b, Ube4a, Ubn1, Ubqln1, Ufsp2,
Ugdh, Uggt2, Ugt1a5, Ugt1a6a, Uhmk1, Ung, Upb1, Upp2, Uprt, Uqcc4, Uqcrh, Usf1, Usp1, Usp18, Usp28, Usp36, Usp37, Usp4, Usp45, Usp5, Usp53, Usp8, Uspl1, Utp14a, Vars1,
Vav3, Vcp, Vdac1, Vegfa, Vgll4, Vhl, Vnn3, Vps18, Vps26b, Vps26c, Vps28, Vps51, Vps53, Vtn, Wac, Wars1, Wasf1, Wasf2, Wbp11, Wbp4, Wdpcp, Wdr1, Wdr12, Wdr25, Wdr36,
Wdr4, Wdr89, Wdtc1, Wipf3, Wnt5b, Wwp1, Xpnpep1, Xpo1, Xpo7, Xrcc3, Xrcc5, Xrcc6, Yap1, Yars1, Yars2, Yif1b, Yipf5, Yju2, Yod1, Ypel2, Ythdf3, Ywhag, Ywhaq, Ywhaz, Yy1,
Zbtb1, Zbtb14, Zbtb16, Zbtb20, Zbtb25, Zbtb44, Zbtb5, Zbtb7a, Zbtb7b, Zbtb8os, Zc3h10, Zc3h18, Zc3h6, Zc3hc1, Zcchc3, Zcchc7, Zdhhc12, Zdhhc16, Zdhhc5, Zfand3, Zfand4, Zfand5, Zfas1, Zfat, Zfhx3,
Zfp1, Zfp101, Zfp106, Zfp12, Zfp143, Zfp148, Zfp189, Zfp217, Zfp263, Zfp277, Zfp28, Zfp292, Zfp335, Zfp36, Zfp36l1, Zfp395, Zfp40, Zfp467, Zfp472, Zfp513, Zfp524, Zfp597, Zfp62, Zfp639, Zfp644,
Zfp652, Zfp664, Zfp687, Zfp689, Zfp691, Zfp738, Zfp788, Zfp809, Zfp871, Zfp872, Zfp9, Zfp91, Zfp954, Zfp958, Zfp961, Zfr, Zfyve1, Zfyve19, Zfyve21, Zkscan5, Zkscan8, Zmiz1, Znfx1, Znhit1, Znrf1,
Zscan22, Zswim3, Zswim4, Zswim8, Zwilch, Zyg11a, Zzz3
